microRNA set: protein catabolic process (GO:0030163)
Species: Homo sapiens
Database: miEAA, GO Annotations indirect mature

microRNAs (500):
hsa-miR-513c-5p hsa-miR-5695 hsa-miR-223-5p hsa-miR-27a-3p hsa-miR-4795-5p hsa-miR-660-3p hsa-miR-8055 hsa-miR-6769b-5p hsa-miR-6748-5p hsa-miR-548at-5p hsa-miR-590-3p hsa-miR-559 hsa-miR-4721 hsa-miR-1292-3p hsa-miR-6799-5p hsa-miR-616-5p hsa-miR-362-3p hsa-miR-377-5p hsa-miR-4756-3p hsa-let-7c-5p hsa-miR-3135a hsa-miR-373-3p hsa-miR-595 hsa-miR-15b-5p hsa-miR-548j-5p
hsa-miR-573 hsa-miR-548bb-5p hsa-miR-4735-3p hsa-miR-4728-5p hsa-miR-423-5p hsa-miR-4284 hsa-miR-548x-3p hsa-miR-155-5p hsa-miR-548am-3p hsa-miR-6787-3p hsa-miR-6727-3p hsa-miR-199a-3p hsa-miR-3116 hsa-miR-6807-5p hsa-miR-7847-3p hsa-miR-6856-5p hsa-miR-3156-3p hsa-miR-5697 hsa-miR-562 hsa-miR-6832-5p hsa-miR-6734-3p hsa-miR-30a-5p hsa-miR-3125 hsa-miR-4725-3p hsa-miR-146b-5p
hsa-miR-4772-3p hsa-miR-548as-5p hsa-miR-548o-5p hsa-miR-3922-3p hsa-miR-4701-5p hsa-miR-196a-5p hsa-miR-7162-5p hsa-miR-193a-5p hsa-miR-519c-3p hsa-miR-548aq-3p hsa-miR-4287 hsa-miR-1255b-2-3p hsa-miR-4435 hsa-let-7b-5p hsa-miR-877-3p hsa-miR-4290 hsa-miR-4537 hsa-miR-607 hsa-miR-2682-3p hsa-miR-19a-3p hsa-miR-182-5p hsa-miR-3191-3p hsa-miR-218-5p hsa-miR-665 hsa-miR-8069
hsa-miR-4667-3p hsa-miR-6728-3p hsa-miR-4667-5p hsa-miR-92b-3p hsa-miR-6844 hsa-miR-4710 hsa-miR-454-3p hsa-miR-582-5p hsa-miR-219b-3p hsa-miR-504-3p hsa-miR-6076 hsa-miR-593-3p hsa-miR-103a-3p hsa-miR-1468-3p hsa-miR-301a-3p hsa-miR-3150a-3p hsa-miR-10b-5p hsa-miR-25-3p hsa-miR-6878-3p hsa-miR-99b-5p hsa-miR-6732-3p hsa-miR-384 hsa-miR-4651 hsa-miR-455-3p hsa-miR-184
hsa-miR-1247-3p hsa-miR-641 hsa-miR-6783-5p hsa-miR-6781-5p hsa-miR-7156-5p hsa-miR-3187-3p hsa-miR-548d-5p hsa-miR-552-3p hsa-miR-329-3p hsa-miR-6842-5p hsa-miR-143-5p hsa-miR-20b-5p hsa-miR-548aj-5p hsa-miR-548a-5p hsa-miR-548at-3p hsa-miR-6886-5p hsa-miR-548y hsa-miR-30d-5p hsa-miR-3124-3p hsa-miR-4666b hsa-miR-516a-3p hsa-miR-6744-3p hsa-miR-149-3p hsa-miR-663a hsa-miR-572
hsa-miR-3663-5p hsa-miR-6513-3p hsa-miR-548h-5p hsa-miR-106b-5p hsa-miR-548f-5p hsa-miR-32-5p hsa-miR-4789-3p hsa-miR-8065 hsa-miR-4295 hsa-miR-188-3p hsa-miR-4477a hsa-let-7g-5p hsa-miR-4742-3p hsa-miR-888-5p hsa-miR-219a-2-3p hsa-miR-4311 hsa-miR-30c-5p hsa-miR-26b-5p hsa-miR-183-5p hsa-miR-29c-3p hsa-let-7b-3p hsa-miR-3680-5p hsa-miR-186-5p hsa-miR-6747-3p hsa-miR-34a-5p
hsa-miR-1260a hsa-miR-4652-5p hsa-miR-4755-3p hsa-miR-3677-5p hsa-miR-6785-5p hsa-miR-3074-5p hsa-miR-5699-3p hsa-miR-4421 hsa-miR-6124 hsa-miR-1293 hsa-miR-208a-5p hsa-miR-3681-3p hsa-miR-548g-5p hsa-miR-1323 hsa-let-7a-5p hsa-miR-548aj-3p hsa-miR-26a-5p hsa-miR-18b-5p hsa-miR-6841-3p hsa-miR-1-3p hsa-miR-6516-5p hsa-miR-372-5p hsa-miR-29a-3p hsa-miR-7155-5p hsa-miR-608
hsa-miR-1226-5p hsa-miR-2117 hsa-miR-8089 hsa-miR-532-5p hsa-miR-450a-2-3p hsa-miR-502-5p hsa-miR-548p hsa-miR-6739-5p hsa-miR-6745 hsa-miR-548ae-5p hsa-miR-377-3p hsa-miR-5092 hsa-miR-24-3p hsa-miR-548am-5p hsa-miR-4680-5p hsa-miR-6758-5p hsa-miR-451b hsa-miR-181b-5p hsa-miR-6086 hsa-miR-98-5p hsa-miR-7153-5p hsa-miR-205-3p hsa-miR-744-5p hsa-miR-6131 hsa-miR-4257
hsa-miR-30b-5p hsa-miR-6893-3p hsa-miR-1976 hsa-miR-9-5p hsa-miR-130a-3p hsa-miR-6810-5p hsa-miR-8082 hsa-miR-548ah-3p hsa-miR-324-5p hsa-miR-363-3p hsa-miR-8075 hsa-miR-7160-3p hsa-miR-3685 hsa-miR-18a-3p hsa-miR-544a hsa-miR-548ar-5p hsa-miR-6134 hsa-miR-3529-3p hsa-miR-548x-5p hsa-miR-548au-5p hsa-miR-7158-3p hsa-miR-221-3p hsa-miR-320a-3p hsa-miR-7106-3p hsa-miR-2053
hsa-miR-6716-5p hsa-miR-4712-3p hsa-miR-132-3p hsa-miR-548as-3p hsa-miR-4452 hsa-miR-92a-3p hsa-miR-3907 hsa-miR-1229-5p hsa-miR-519d-3p hsa-miR-3666 hsa-miR-5693 hsa-miR-1260b hsa-miR-548ay-3p hsa-miR-4696 hsa-miR-4519 hsa-miR-603 hsa-miR-601 hsa-miR-326 hsa-miR-3616-5p hsa-miR-6732-5p hsa-miR-3135b hsa-miR-548ap-5p hsa-miR-548c-5p hsa-miR-300 hsa-miR-411-5p
hsa-miR-637 hsa-miR-3617-5p hsa-miR-383-5p hsa-miR-1252-3p hsa-miR-6766-5p hsa-miR-4684-5p hsa-miR-2355-5p hsa-miR-216a-3p hsa-miR-4274 hsa-miR-3916 hsa-miR-548ap-3p hsa-miR-4635 hsa-miR-101-3p hsa-miR-548aa hsa-miR-1911-3p hsa-miR-7153-3p hsa-miR-6890-3p hsa-miR-338-3p hsa-miR-5691 hsa-miR-146a-5p hsa-miR-6830-3p hsa-miR-519a-3p hsa-miR-885-5p hsa-miR-3176 hsa-miR-3134
hsa-miR-548q hsa-miR-20a-5p hsa-miR-10a-5p hsa-miR-4691-3p hsa-miR-375-3p hsa-miR-6797-3p hsa-miR-297 hsa-miR-224-5p hsa-miR-4273 hsa-miR-520c-3p hsa-miR-2110 hsa-miR-3188 hsa-miR-5197-3p hsa-miR-3144-5p hsa-miR-3065-5p hsa-miR-5694 hsa-miR-130b-5p hsa-miR-497-5p hsa-miR-548ak hsa-miR-651-3p hsa-miR-873-3p hsa-miR-548s hsa-miR-371a-5p hsa-miR-6083 hsa-miR-615-3p
hsa-miR-7151-3p hsa-miR-30e-5p hsa-miR-2276-3p hsa-miR-197-3p hsa-miR-6840-3p hsa-let-7e-5p hsa-miR-144-3p hsa-miR-6890-5p hsa-miR-5087 hsa-miR-629-5p hsa-miR-4483 hsa-miR-548b-5p hsa-miR-4271 hsa-miR-28-5p hsa-miR-370-3p hsa-miR-1908-5p hsa-miR-18a-5p hsa-miR-373-5p hsa-miR-3132 hsa-miR-548ae-3p hsa-miR-3941 hsa-miR-19b-3p hsa-miR-548c-3p hsa-miR-34a-3p hsa-miR-6074
hsa-miR-1236-3p hsa-miR-4534 hsa-miR-342-3p hsa-miR-4685-3p hsa-miR-125a-5p hsa-miR-3170 hsa-miR-548e-5p hsa-miR-654-3p hsa-miR-3942-3p hsa-miR-519b-3p hsa-miR-2115-5p hsa-miR-548aq-5p hsa-miR-3691-3p hsa-miR-130b-3p hsa-miR-3194-3p hsa-miR-124-3p hsa-miR-148a-3p hsa-miR-5011-5p hsa-miR-484 hsa-miR-548t-3p hsa-miR-148b-3p hsa-miR-4700-5p hsa-miR-6835-3p hsa-miR-6769a-5p hsa-miR-4633-5p
hsa-miR-548an hsa-miR-1303 hsa-miR-192-5p hsa-miR-516b-3p hsa-miR-1297 hsa-miR-7-5p hsa-miR-339-5p hsa-miR-190a-3p hsa-miR-6851-5p hsa-miR-483-5p hsa-miR-302f hsa-miR-6880-5p hsa-miR-3686 hsa-miR-3139 hsa-miR-567 hsa-miR-8070 hsa-miR-181a-5p hsa-miR-496 hsa-miR-122-5p hsa-miR-6756-5p hsa-miR-99a-5p hsa-miR-6781-3p hsa-miR-4722-3p hsa-miR-1304-3p hsa-miR-548ad-5p
hsa-miR-636 hsa-miR-374a-5p hsa-miR-301b-3p hsa-miR-371b-5p hsa-miR-6847-5p hsa-miR-6736-3p hsa-miR-330-5p hsa-miR-4671-3p hsa-miR-382-5p hsa-miR-135a-5p hsa-miR-203b-3p hsa-miR-215-5p hsa-miR-3688-3p hsa-miR-1236-5p hsa-miR-6825-5p hsa-miR-3689d hsa-miR-5088-3p hsa-miR-1228-3p hsa-miR-335-5p hsa-miR-6077 hsa-miR-5011-3p hsa-miR-1-5p hsa-miR-4778-5p hsa-miR-877-5p hsa-miR-381-3p
hsa-miR-6508-5p hsa-miR-6859-5p hsa-miR-6763-5p hsa-miR-514b-5p hsa-miR-106a-5p hsa-miR-6787-5p hsa-miR-193b-5p hsa-miR-3153 hsa-miR-944 hsa-miR-6805-3p hsa-miR-3925-5p hsa-miR-6817-3p hsa-miR-376c-3p hsa-miR-5580-3p hsa-miR-6804-5p hsa-miR-138-5p hsa-miR-548o-3p hsa-miR-152-3p hsa-miR-5582-5p hsa-miR-4487 hsa-miR-363-5p hsa-miR-548w hsa-miR-6883-5p hsa-miR-128-3p hsa-miR-6818-3p
hsa-miR-424-5p hsa-miR-5582-3p hsa-miR-511-5p hsa-miR-17-5p hsa-miR-330-3p hsa-miR-27b-3p hsa-miR-542-3p hsa-miR-7110-5p hsa-miR-26a-1-3p hsa-miR-7161-3p hsa-miR-505-5p hsa-miR-548n hsa-miR-8068 hsa-miR-6872-3p hsa-miR-6780b-5p hsa-miR-4740-3p hsa-miR-501-5p hsa-miR-708-5p hsa-miR-92b-5p hsa-miR-892c-5p hsa-miR-548j-3p hsa-miR-6733-5p hsa-miR-3978 hsa-miR-548aw hsa-miR-3616-3p
hsa-miR-197-5p hsa-miR-6810-3p hsa-miR-3919 hsa-miR-875-5p hsa-miR-513a-5p hsa-miR-4999-3p hsa-miR-4715-3p hsa-miR-661 hsa-miR-196b-5p hsa-miR-8067 hsa-miR-93-5p hsa-miR-6824-5p hsa-miR-646 hsa-miR-1915-5p hsa-miR-6895-3p hsa-miR-155-3p hsa-miR-208b-5p hsa-miR-4787-5p hsa-miR-606 hsa-miR-6507-3p hsa-miR-4803 hsa-miR-548i hsa-miR-4465 hsa-miR-548ay-5p hsa-miR-367-3p
hsa-miR-4695-3p hsa-miR-588 hsa-miR-3613-3p hsa-miR-2113 hsa-miR-151a-3p hsa-miR-548ab hsa-miR-3157-5p hsa-miR-3144-3p hsa-miR-6857-5p hsa-miR-183-3p hsa-miR-107 hsa-miR-6855-5p hsa-miR-5093 hsa-miR-3074-3p hsa-miR-4757-5p hsa-miR-3064-3p hsa-miR-421 hsa-miR-6499-3p hsa-miR-6752-5p hsa-miR-378a-5p hsa-miR-3934-5p hsa-miR-3680-3p hsa-miR-8485 hsa-miR-100-5p hsa-miR-16-5p
